nuclear inner membrane
Homo sapiens, Gene Ontology annotations

The inner, i.e. lumen-facing, lipid bilayer of the nuclear envelope.

Identifier: GO:0005637
Synonyms: inner nuclear membrane; nucleus inner membrane
Parent terms: is a organelle inner membrane; is a nuclear membrane
Aspect: cellular component
Evidence codes: EXP inferred from experiment; IBA biological aspect of ancestor; IDA direct assay; IEA electronic annotation; IMP mutant phenotype; ISS sequence or structural similarity; NAS non-traceable author statement; TAS traceable author statement

Genes annotated directly (25):
- ATP11B (ATPase phospholipid transporting 11B (putative)): located in, NAS PMID:11790799
- ATP1B4 (ATPase Na+/K+ transporting family member beta 4): is active in, IBA | located in, IDA PMID:17592128; IEA
- CBX3 (chromobox 3): located in, NAS PMID:8663349
- DPY19L2P2 (DPY19L2 pseudogene 2): is active in, IBA
- EMD (emerin): is active in, IBA | located in, NAS PMID:16858403; IDA PMID:19167377; IEA
- GHRHR (growth hormone releasing hormone receptor): located in, IDA PMID:10461027
- IFFO1 (intermediate filament family orphan 1): located in, EXP PMID:31548606; IEA
- IFI27 (interferon alpha inducible protein 27): located in, EXP PMID:11722583; IDA PMID:22427340; IEA
- LBR (lamin B receptor): is active in, IDA PMID:32694168; IBA | located in, TAS PMID:8157662; IEA
- LEMD2 (LEM domain nuclear envelope protein 2): is active in, IBA | located in, IDA PMID:16339967; EXP PMID:17097643; TAS PMID:28242692; EXP PMID:30905398; 2 more
- LEMD3 (LEM domain containing 3): located in, TAS PMID:10671519; IDA PMID:15647271; IEA
- MATR3 (matrin 3): located in, TAS PMID:2033075
- PSEN2 (presenilin 2): located in, IDA PMID:9298903
- PTGS2 (prostaglandin-endoperoxide synthase 2): located in, IDA PMID:9545330; IEA
- SIGMAR1 (sigma receptor chaperone 1): located in, EXP PMID:10406945; IEA
- SIRT1 (sirtuin 1): is active in, IBA | located in, IDA PMID:15469825
- SMAD1 (SMAD family member 1): located in, IDA PMID:15647271
- SMAD3 (SMAD family member 3): located in, IDA PMID:15647271
- SUN1 (Sad1 and UNC84 domain containing 1): located in, EXP PMID:17132086; EXP PMID:18845190; EXP PMID:19933576; IEA
- SUN2 (Sad1 and UNC84 domain containing 2): located in, EXP PMID:15082709; IEA
- SUN5 (Sad1 and UNC84 domain containing 5): located in, IDA PMID:27640305; IEA
- TM7SF2 (transmembrane 7 superfamily member 2): is active in, IBA
- TMEM201 (transmembrane protein 201): located in, EXP PMID:19494128; IMP PMID:19494128; EXP PMID:21610090; IMP PMID:21610090; 2 more
- TMEM43 (transmembrane protein 43): is active in, IBA | located in, IEA
- ZMPSTE24 (zinc metallopeptidase STE24): located in, EXP PMID:23539603; IEA

Genes annotated directly: is active in, IBA | located in, ISS; IEA (5):
- TMEM120B (transmembrane protein 120B)
- TMEM120A (transmembrane protein 120A)
- DPY19L2 (dpy-19 like 2)
- MAJIN (membrane anchored junction protein)
- TERB2 (telomere repeat binding bouquet formation protein 2)

Genes annotated directly: located in, ISS; IEA (13):
ARL6IP6 FAM209A FAM209B NEMP1 NEMP2 NUTF2 P2RX6 RNF13 SLC75A1 SPAG4 TERB1 TMX4 UNC50

Genes annotated directly: located in, IEA (13):
LMNB1 SUN3 PLPP6 NRM FAM169A ERN1 NPAP1 ITPR1 TMPO GRM5 LRPPRC KCNH1 TOR1AIP1
